# nuclear ubiquitin ligase complex

Organism: Sus scrofa
Source: Gene Ontology annotations
Aspect: cellular component
Evidence codes: IBA biological aspect of ancestor; IEA electronic annotation

A ubiquitin ligase complex found in the nucleus.

Genes annotated directly (1):
- BABAM2 (BRISC and BRCA1 A complex member 2): part of, IBA; IEA

Genes annotated directly: part of, IEA (4):
BARD1, BRCA1, BRCA2, BRCC3

Further genes annotated to more specific terms (33):
- CDC23 (cell division cycle 23)
- CBX4 (chromobox 4)
- ANAPC7 (anaphase promoting complex subunit 7)
- PCGF1 (polycomb group ring finger 1)
- ANAPC4 (anaphase promoting complex subunit 4)
- PCGF5 (polycomb group ring finger 5)
- ANAPC1 (anaphase promoting complex subunit 1)
- CDC20B (cell division cycle 20B)
- BMI1 (BMI1 proto-oncogene, polycomb ring finger)
- RING1 (ring finger protein 1)
- ANAPC15 (anaphase promoting complex subunit 15)
- A0A8W4FHE4
- ANAPC16 (anaphase promoting complex subunit 16)
- ANAPC5 (anaphase promoting complex subunit 5)
- ANAPC13 (anaphase promoting complex subunit 13)
- ANAPC10 (anaphase promoting complex subunit 10)
- CDC16 (cell division cycle 16)
- A0A8W4FAJ6
- MAD2L2 (mitotic arrest deficient 2 like 2)
- UBE2S (ubiquitin conjugating enzyme E2 S)
- PHC2 (polyhomeotic homolog 2)
- CDC26 (cell division cycle 26)
- CBX6 (chromobox 6)
- PCGF6 (polycomb group ring finger 6)
- RNF2 (ring finger protein 2)
- PCGF3 (polycomb group ring finger 3)
- PCGF2 (polycomb group ring finger 2)
- SAMD7 (sterile alpha motif domain containing 7)
- ANAPC11 (anaphase promoting complex subunit 11)
- CBX7 (chromobox 7)
- CDC20 (cell division cycle 20)
- UBE2C (ubiquitin conjugating enzyme E2 C)
- CBX2 (chromobox 2)

Identifier: GO:0000152
Parent terms: is a ubiquitin ligase complex; is a nuclear protein-containing complex
Child terms with annotated genes: anaphase-promoting complex (17); BRCA1-BARD1 complex (2); PRC1 complex (15); BCOR complex (1)
